GO term: regulation of dendritic cell chemotaxis
Species: Homo sapiens
Database: Gene Ontology annotations
Description: Any process that modulates the frequency, rate or extent of dendritic cell chemotaxis.
Identifier: GO:2000508
Parent terms: is a regulation of leukocyte chemotaxis; is a regulation of mononuclear cell migration
Regulates: regulates dendritic cell chemotaxis
Child terms with annotated genes: negative regulation of dendritic cell chemotaxis (1); positive regulation of dendritic cell chemotaxis (9); regulation of myeloid dendritic cell chemotaxis (2)
Aspect: biological process
Evidence codes: IEA electronic annotation

Genes annotated directly (1):
- TNFSF18 (TNF superfamily member 18): involved in, IEA

Further genes annotated to more specific terms (10):
IL12A, C1QBP, CALR, CCL21, SLAMF8, GAS6, CCR7, CCR6, SPI1, LGALS9
